Organism: Homo sapiens
Source: ChEA3 tissue library, ovary
Content: genes co-expressed with the factor in samples of this tissue

Co-expressed genes (300):
ACVRL1, BDP1, FIP1L1, NUP88, PAAF1, KCNMB3P1, RP11-12N13.1, SLC25A38, ANKRD39, NSG2, ST13P18, SPATS2, WDR37, ZNF200, VGLL3, AC083873.4, KRT42P, RP11-844G16.1, RNF2, OR10AD1, RP11-574E24.3, GDI2P2, RPS6KC1, ST13P19, VPS41,
NFAT5, ODAD1, RP11-577N1.2, CARTPT, AC017078.1, RP11-641C17.4, TRAV23DV6, TUT7, SH3D19, KRT18P4, IL17RA, TBC1D3P3, TYRL, SLC22A6, IPO7P2, FCF1P9, RPS3AP43, RP6-204F4.2, GSTM5P1, PRPF39, RP11-466J24.1, RP4-725G10.3, RP11-19G24.1, SDAD1P2, RP11-393K19.1,
RP11-471G13.2, CTD-2230M5.3, MRPL20P1, GOLGA6L3P, PADI6, RPL23AP51, RP5-947P14.2, RP5-1024G6.9, GSTM2, NDUFB4, MTND2P6, CCT6A, UBQLN3, PRB3, AC027682.1, OR8B2, FAM30B, MTND1P36, RP11-289I10.2, BNIP3P36, ACTL9, RP11-342F21.1, NDUFB9P1, RP11-546M4.1, USP12PX,
UNC79, RP11-16F15.4, ODCP, RP11-467L19.8, CASS4, RP11-109N23.1, TPI1P3, RP11-3L10.3, RAX, KRT18P43, ATG7, AC073465.1, CDK5RAP2, RIMKLBP1, POPDC3, RP11-1166P10.1, ARL2BPP2, AMHR2, RP11-347J14.4, FAM8A2P, GLT8D2, C3AR1, OR52Z1, CSNK1G3, AC016716.1,
NEK5, RPSAP74, MUC5AC, IGHV3OR16-13, ZPR1P1, ASB16, CICP5, KRT8P13, RP11-177B4.1, DENND10P1, ATPAF1, RPSAP16, AC008155.2, BCAS3, RP11-204M4.1, HTRA3, AC109486.1, SPRYD7, HMGB3P10, RCC2P6, OR4C50P, RP11-665C16.9, TRAV13-1, ELMO2P1, RP11-81M19.1,
YES1P1, CICP23, LMO7DN, RP11-95J11.1, GBP5, KCTD9P5, AC004987.10, BRPF3, HSPB1, MTMR12, EDNRA, SEC24A, AC084219.2, TTN, PDZD8, DNAI7, IGKV2-10, RP11-44N12.4, HMGB1P7, L3MBTL3, RP11-742D12.1, DROSHA, FGL2, C2CD3, NRP1,
PSMD13, CSRP3, TRIM50, MYCBPAP, IL5, RP11-62C3.10, CNNM2, IZUMO2, MYH7, DXO, RP11-311P8.2, RP11-84A14.6, RP11-353N4.5, AC007256.5, DGAT2L7P, SMARCAL1, CA3, PALB2, RP11-568J23.1, C20orf96, KRT18P63, LMOD2, OR5T1, MTND4P15, ENTPD4,
AC008280.1, AL136097.1, ZBTB7A, COLEC12, BX004987.1, TPH1, RPF2P1, RPL29P7, CLVS2, RP11-805L22.2, MTRF1LP2, HTR3E, TACR2, RAB35, PDLIM3, PA2G4P3, DHRS12, LDB3, TNFRSF13B, CYP2A7P1, GMFBP1, RBMX2P3, KDM2A, SRGAP2, TPT1P8,
C22orf31, TP53TG3C, TRA2A, KRT24, CPSF4, ARHGEF10, FAM86KP, COX6A2, RP11-574K11.31, REL, TAF5L, LGMNP1, TCP10L3, ZNF429, PLIN2, PGK1P2, MYL2, LAIR2, RP13-492C18.2, SLC28A2, ZNF154, VSTM5, BPIFB4, MTMR11, INGX,
ARHGEF9, LYVE1, ZNF792, RBM47, RNF215, DOCK10, CTC-563A5.4, LLNLF-176F2.1, RP11-566K11.2, SS18L1, RBMS1P1, SENP6, SF1, RP11-477J21.2, ZNF615, ABCF3, RP11-134E15.2, SPECC1L, AURKB, ZNF112, SLC25A18P1, CTBP2, DCAF1, TLE1P1, AF238378.7,
EIF1P3, CTSLP2, ACTN3, RP11-887P2.3, LIMK2, DUSP16, CHRNA2, ASCL4, NOL3, AE000658.25, DEFA5, IL10RA, LTBP2, FBXO25, FAM231A, MRPL50P1, PIGV, HMGN1P30, MRPS14, FAM231C, MTND5P13, ZNF277, POLR3DP1, L34079.2, RP11-81A1.8,
DYNLL1P3, ACVR1C, RP11-228G3.1, DNAH2, RSRC1, OR2G2, DTHD1, TBC1D3P4, MNS1, THRAP3, CLEC2D, TAMALIN, SEPTIN4, NAT16, RP11-320N7.1, OR56B3P, CD52, ATE1, RP11-368N21.1, RP11-507K13.4, ACTR3BP3, RPL12P3, RP11-459D20.1, VN1R38P, CALML5

Transcription factor: TMF1 (TATA element modulatory factor 1)
